Organism: Homo sapiens
Source: Probes & Drugs

Targets (4):
- CCNC (cyclin C): biochemical pActivity 9.0
- CDK8 (cyclin dependent kinase 8): biochemical pActivity 9.0
- STK16 (serine/threonine kinase 16): biochemical pActivity 6.97
- CDK19 (cyclin dependent kinase 19): cellular pActivity 8.7

Compound: JH-XVI-178
